Organism: Saccharomyces cerevisiae
Source: YeastEnrichr library KEGG 2019
Set type: genes taking part in a curated pathway

Genes (10):
ADH6, ADH7, GRE3, PGU1, RPE1, SOR1, SOR2, UGP1, XKS1, XYL2

Gene set: Pentose and glucuronate interconversions
